PMC7924267-media-20.xlsx-up 4-Feature
Homo sapiens, Enrichr library Rummagene signatures

Study: PMC7924267
Set type: gene sets mined from supplementary tables of open-access papers
Resource: https://rummagene.com/

Labelled up (636):
LDHA, PSMB4, RPS4X, CALM1, MRPL3, ATP5MC1, MT-CO1, RAC1, HMGN2, CCR2, H1-10, CTSZ, ERH, EIF1B, HMGA1, ATP6V1F, PRDX5, RNASEH2C, REX1BD, TMA7B, SNRPGP15, NDUFB11, SERF2, SRP14, DHFR2,
UBA52, BUD31, EIF1, PSMA5, TSPO, DSTN, SRP9, CD99, RPS14, SSBP1, CDV3, COX6B1, PPIB, CANX, OST4, AHCY, IFI27L2, RPS24, MZB1, RPL38, RPL21, ITM2B, COPE, RPS5, EIF3L,
SLC25A3, RPL23A, GAPDH, PFN1, MICOS13, NDUFAF8, RPL18A, RPS27A, PSMB6, SLC39A14, MRPL52, ARHGDIA, HSPA1B, NCLN, RPL13, ZNHIT1, RPL7, P4HB, CAPNS1, VDAC1, SRP72, RPS23, TXN, OSTC, PIM2,
MLEC, COX5A, SEPHS1, KRT10, NDUFB10, COX7A2P2, ARL5B, TUBA1B, CCT4, RPL9, BAIAP2L1, RPL37A, RPL13A, AP2S1, UBALD2, XPOT, LSM1, SPCS1, C1QBP, PARP10, MRPS15, RPS21, SRSF3, RPL6, MAF1,
ATP5PB, PLEKHA7, RPSA, ISG15, ATP5MC2, ROMO1, MRPL57, MAP1LC3B, CTSD, RPL8, CD74, TOMM7, GHITM, RPL29, UQCRB, MRPL41, UNC45A, NDUFS5, FKBP11, PFDN2, TMSB4X, SNRPG, CLPTM1L, KLF13, SET,
PABPC3, RPS25, LDHB, RPS6, TMED2, POMP, RPS19BP1, HSBP1, ITM2C, SUB1, SEC61G, TPT1, BBLN, TXNDC5, HADHA, DYNLL1, PIM3, HNRNPK, AQP3, NDUFB1, PTMS, PET100, EIF5AL1, RPL28, RANBP1,
DRAP1, DHFR, DBI, RPL11, GSTP1, JPT1, GADD45GIP1, TMEM160, SRSF2, CDC37, SLC52A2, KDELR1, KARS1, TXNRD1, LSM7, AMBRA1, MT1X, SGK1, TRIR, LRPAP1, JUNB, PRELID1, TUFM, HMGB2, YIF1A,
RPL39, RPL30, TMED4, LMAN1, CFL1, SPCS2, S100A10, GTF3C6, STEAP1, JTB, GNG5B, TMEM219, BST2, TOMM20, NPC2, ATP5F1B, EEF1D, AURKAIP1, H2AJ, RPL18, GTF2A2, RPN1, BRI3, ERGIC3, SAP18,
MT-CYB, EMP3, PSMD7, RPL37, CUTA, TOMM22, ATP5MJ, ERO1A, GNAS, H3-5, ACTB, RPL15, PEBP1, CHPF, ARF6, PSMB3, EIF5A, H1-4, MZT2B, MYBL2, UFC1, SSR2, SYNC, TDG, PGAM4,
UQCR10, BTF3, TXNDC17, RPS10, SPCS3, ANXA2P2, DNAJB9, EIF3K, RPN2, COX7A2, YWHAE, SRM, RPL31, MAP1LC3B2, YBX1, SUMO2, PPP1CA, RPL37AP8, PPIA, CKAP4, HAX1, SHMT2, RPS15A, EMC6, BSG,
NDUFS6, NDUFC1, ACTG1, ANXA5, SRSF9, MT-CO2, UBE2S, TUBB4B, RPL36, EIF4A2, ELOB, SNRPD2, RPS13, EEF1A1P5, HSP90B1, COX5B, ATP5F1D, HEATR1, PRRC2A, RNF181, GNB2, RPS16, RPL26L1, IFI27L1, S100A11,
FIS1, CD63, ATP5MG, RHOA, SAT1, RPLP1, SSR4, PKM, ARF1, RPS27, CAV1, TIMM13, COX7C, SUPT16H, RPS7, SNRPD3, BIRC2, RPS29, LSM3, SELPLG, EEF1B2, LY6E, MECOM, CYBA, RACK1,
SSNA1, CHCHD2P9, SDHC, ATP5F1EP2, ZC3H15, RPLP0, MYL12B, SELENOW, FLNA, PSME2, TMBIM6, RPS9, MPC1, EIF3G, MYL6, SERP1, COX6C, H2AZ1, RPL24, UFM1, POLR2K, EDF1, CCT6A, CD81, PA2G4,
SEC61B, COX4I1, MT-ND5, TKT, GUK1, TNFRSF17, CCDC167, SQSTM1, SUMO3, ANXA2, EEF2, ZFP36, GPX4, SSU72, RPL23, UBC, UQCRH, MGAT1, NUCLEOLIN, NEU1, SEC61A1, NDUFB7, TMEM147, PREB, TOR3A,
SOCS3, CDK2AP2, MRPL51, CLTB, APOO, JUND, UBL5, PTMA, ANAPC11, SNU13, LSM5, OAZ1, FTH1, CALR, RPL22L1, SDF4, VAMP8, RPLP0P6, RPL35A, SELENOS, CALU, DDOST, ATP6AP1, ATP5MC3, DAD1,
ERP29, PCBP1, RPS2, PRDX1, CCT7, LGALS3, CALM3, RPL12, XBP1, LMAN2, STUB1, ARPC1B, TMEM208, MAMDC2, UQCRHL, RPL19, SURF4, NDUFA2, SNRPB, CD27, CYCS, RPSA2, HSPA13, HINT1, HMGN3,
RPS15, CSTB, SF3B5, ATP6V0B, PSMB2, NENF, PHPT1, RPS12, ZNRD2, RPL34, ATF4, COX7B, HSP90B2P, TRAM1, NDUFA6, SLC3A2, ATOX1, TMED10, RAN, TMEM258, TPI1, GNL3, RPS3, EIF3E, PSAP,
HSPA5, TMSB10, VCP, NDUFS7, ZNF593, SNX17, UBB, PIGT, NBEAL1, RPS19, SELENOK, RPL27, RPL5, NPM1, RPS26, CBX3, TMCO1, CHCHD2, PPP1R14B, LRRC59, RPL36A, STARD7, OOEP, S100A16, ATP5MF,
RPL4, SLC1A5, RPS3A, HMGB1, RPL10A, RPL3, MRPL54, HSP90AB3P, GNG5, MT2A, UQCR11, ATP5MGL, UQCRFS1, NME4, TIMM8B, IPO5, MT-ND4L, SETSIP, HSPA8, TUBB, RPS26P11, PSME1, H1-2, RPL32, COXFA4,
DDX21, CDK4, RPS18, SLC25A5, SEC11A, SRPRA, UQCRFS1P1, FUCA2, IFI27, UQCRQ, TRIM28, E2F1, RPS28, SYF2, ENO1, AKR1A1, SRA1, RPL27A, ISG20, PSMD8, ATP5PF, SNRPD1, GPS2, STMN1, HMGN1,
RBX1, PSMC1, MORF4L2, CHCHD10, RPL22, SELENOT, SIVA1, EEF1A1, MAP2K2, SSR3, ATP5IF1, PDIA4, POLR2L, RNF7, FTL, PARK7, BTG2, TPT1P8, TRMT112, ATP1A1, BPNT2, CST3, ILF2, RPL26, RPS11,
FKBP2, SERBP1, ATP5F1E, KRTCAP2, PPDPF, NOP10, B2M, CISD2, RABAC1, SLIRP, CRELD2, GABARAPL2, SMDT1, ERLEC1, NDUFA1, EIF4G1, COPZ1, JCHAIN, MLH1, GTF3A, VIM, HNRNPA1L3, MTHFD2, IFITM3, RPS27L,
HDLBP, MZT2A, ARPC2, GNAI2, CYC1, ATP5F1A, MRPL20, TMA7, DPM3, VARS1, PSMB1, SEC11C, UBE2M, TAP1, RPL36AL, UBE2J1, RPS20, ATP6V1G1, HNRNPA1L2, SH3BGRL3, MYDGF, SSR1, CCNI, PSMD3, PRDX4,
CLIC1, LSM4, ENAM, GANAB, ARMC9, RPLP2, IFITM2, CTSH, S100A6, NACA, STT3A, FAU, PDIA6, SYNGR2, NDUFAB1, TMED9, H3-3A, NDUFB2, MRPS34, SLC52A1, RPL7A, COPS9, RAC2, LGALS1, HNRNPR,
ATP5MK, GRN, IMP4, PFDN5, TAGLN2, RPS8, EIF3A, ARPC3, LSP1, CISD1, MANF, STEAP1B, SDF2L1, HNRNPA1, NDUFB3, GABARAP, HSP90AB1, CASP3, MIF, CCDC85B, BCAP31, ATP5ME, PABPC1, NAA38, HDGF,
RTRAF, CORO1A, HYOU1, KEAP1, RPL14, ATP2A2, LAMTOR4, PGAM1, MYL12A, COMMD6, PDIA3
